# protein K27-linked ubiquitination

Organism: Xenopus laevis
Source: Gene Ontology annotations
Aspect: biological process
Evidence codes: ISS sequence or structural similarity

A protein ubiquitination process in which a polymer of ubiquitin, formed by linkages between lysine residues at position 27 of the ubiquitin monomers, is added to a protein.

Genes annotated directly (2):
- rnf126.L (ring finger protein 126 L homeolog): acts upstream of or within, ISS
- rnf126.S (ring finger protein 126 S homeolog): acts upstream of or within, ISS

Identifier: GO:0044314
Synonyms: protein K27-linked polyubiquitination
Parent terms: is a protein polyubiquitination
